Organism: Homo sapiens
Source: Probes & Drugs

Targets (6):
- CYP2C19 (cytochrome P450 family 2 subfamily C member 19): biochemical pActivity 4.9
- CYP2C9 (cytochrome P450 family 2 subfamily C member 9): biochemical pActivity 6.05
- CYP3A4 (cytochrome P450 family 3 subfamily A member 4): biochemical pActivity 6.25
- KMT2A (lysine methyltransferase 2A): biochemical pActivity 4.95
- MAPT (microtubule associated protein tau): biochemical pActivity 4.6
- MEN1 (menin 1): biochemical pActivity 4.95

Compound: PD233227
